# Venous Thromboembolism

Organism: Homo sapiens
Source: Comparative Toxicogenomics Database

Marker or mechanism genes (8):
- F2 (coagulation factor II, thrombin): PMID 12411922
- F5 (coagulation factor V): PMID 7500743, 9149031
- FGA (fibrinogen alpha chain): PMID 16362348
- PLAT (plasminogen activator, tissue type): PMID 16167916
- PROC (protein C, inactivator of coagulation factors Va and VIIIa): PMID 21445774, 9149031
- SERPINC1 (serpin family C member 1): PMID 453287
- SERPIND1 (serpin family D member 1): PMID 1831893
- TNF (tumor necrosis factor): PMID 22473048

Therapeutic target genes (1):
- PROC (protein C, inactivator of coagulation factors Va and VIIIa): PMID 21445774, 9149031

Identifier: MESH:D054556
